steroid hydroxylase activity
Gallus gallus, Gene Ontology annotations

Catalysis of the formation of a hydroxyl group on a steroid by incorporation of oxygen from O2.

Identifier: GO:0008395
Synonyms: steroid monooxygenase activity
Parent terms: is a monooxygenase activity
Child terms with annotated genes: cholesterol 25-hydroxylase activity (1); steroid 17-alpha-monooxygenase activity (3); steroid 21-monooxygenase activity (1); cholesterol monooxygenase (side-chain-cleaving) activity (1); steroid 7-alpha-hydroxylase activity (2); sterol 12-alpha-hydroxylase activity (1); vitamin D 25-hydroxylase activity (3); cholesterol 26-hydroxylase activity (1); testosterone 6-beta-hydroxylase activity (1); vitamin D 23-hydroxylase activity (1); vitamin D 24-hydroxylase activity (1); estrogen 16-alpha-hydroxylase activity (1)
Aspect: molecular function
Evidence codes: IBA biological aspect of ancestor; IEA electronic annotation

Genes annotated directly: enables, IBA (8):
CYP1A1, CYP1A2, CYP1B1, CYP1C1, CYP2U1, CYP39A1, CYP3A4, CYP7B1

Genes annotated directly: enables, IEA (4):
CH25H, CYP19A1, CYP21A1, CYP46A1

Further genes annotated to more specific terms (8):
ACKR2, CYP11A1, CYP17A1, CYP24A1, CYP27A1, CYP2R1, CYP3A5, CYP7A1
